abnormal dorsal spinal root morphology
Mus musculus, Mouse Genome Informatics, Mammalian Phenotype annotations of single-gene genotypes

any structural anomaly of the posterior bundle of nerves emerging from the spinal cord to join with the anterior/ventral nerve bundle at each spinal cord segment to form one of the 31 paired peripheral nerves

Identifier: MP:0003994
Synonyms: abnormal dorsal root morphology; abnormal posterior root morphology
Parent terms: is a abnormal spinal nerve morphology

Genes whose perturbation gives this phenotype (8):
- Lbx1 (ladybird homeobox 1): Lbx1<tm1Thbr>/Lbx1<tm1Thbr> PMID:12358782
- Dst (dystonin): Dst<Tg4>/Dst<Tg4> PMID:3138544; Dst<dt-27J>/Dst<dt-27J> PMID:9581287
- Ntn1 (netrin 1): Ntn1<tm1.2Tek>/Ntn1<tm1.2Tek> PMID:26257176
- Cacna2d2 (calcium channel, voltage-dependent, alpha 2/delta subunit 2): Cacna2d2<du>/Cacna2d2<du> PMID:4177347
- Lama4 (laminin, alpha 4): Lama4<tm1Ktry>/Lama4<tm1Ktry> PMID:15814800
- Rab18 (RAB18, member RAS oncogene family): Rab18<m1Hongc>/Rab18<m1Hongc> PMID:25779931
- Runx3 (runt related transcription factor 3): Runx3<tm1Yg>/Runx3<tm1Yg> PMID:12093746
- Cd86 (CD86 antigen): Cd86<tm1Shr>/Cd86<tm1Shr> PMID:11535635
